Kniest dysplasia
Xenopus laevis, Alliance of Genome Resources disease annotations

An osteochondrodysplasia that has material basis in a mutation in the COL2A1 gene which results in dwarfism with a short trunk and limbs as well as vision and hearing problems. The disease has symptom large joints, has symptom wide set eyes, has symptom round flat face.

Identifier: DOID:0080045
Synonyms: Kniest Chondrodystrophy; Kniest Syndrome; Swiss Cheese Cartilage Dysplasia
Parent terms: is a autosomal dominant disease; is a osteochondrodysplasia; is a cleft palate; is a collagen disease; is a Hyaline Membrane Disease; is a Dwarfism
Evidence codes: IEA electronic annotation

Associated genes (2):
- col2a1.L (collagen, type II, alpha 1 L homeolog): implicated via orthology, IEA based on COL2A1 (Hsa)
- col2a1.S (collagen, type II, alpha 1 S homeolog): implicated via orthology, IEA based on COL2A1 (Hsa)
